Organism: Homo sapiens
Source: Enrichr library Rummagene kinases
Set type: gene sets mined from supplementary tables of open-access papers
Resource: https://rummagene.com/

Genes (105):
TRIOBP, FMO1, APOB, ANK3, STON2, SLC7A13, RNPEP, ISM1, TCF21, ZNF704, TERF1, ABCB5, RGS19, H1-3, AVPR1A, MTUS1, COL12A1, MET, APOL2, ANO4, ZDHHC20, IGF2BP1, LIN7A, HNRNPA2B1, ACAN,
XRCC1, PLXDC2, COMMD3-BMI1, ENPP4, TNFRSF10D, ELMO1, DYNC1I1, SLC7A2, RC3H1, PDE3A, SCRN2, C7, SNRPE, PI15, GRB14, N4BP2, CYP7B1, CD38, PCMTD2, SLC35A3, LRRC4C, TLR3, LGI4, WDR41, ST6GALNAC2,
GADD45A, GPC1, COL7A1, CRISPLD2, TNFRSF10A, HTRA4, HAPLN1, APOL1, TMEM119, CD151, SLCO4C1, NTN4, AKR1B1, TGFBR1, ACTG2, OSTN, CD1D, SPATA13, IL17RE, GSN, ASGR1, CYP19A1, TNFRSF10B, IGF2BP3, STMN2,
TNFRSF10C, TMEM165, IGF1, SIPA1L1, TCF4, TMEM168, ENC1, GLIS1, EPHB3, RPA2, MALT1, ETS2, ACVR2A, TBC1D1, HIGD1A, SCUBE3, IL17RC, BMI1, GABRA5, IL33R, KAZALD1, RUNX1T1, RGS20, RASL11A, IER3IP1,
KLHL31, LRFN4, OLFML1, TPM2, PABPN1

Set: PMC6308911-mmc1.xlsx-ChEA IR IGH NGH-Unnamed 10 INSR
Study: PMC6308911
